Gene set: peptide alpha-N-acetyltransferase activity (GO:0004596)
Species: Danio rerio
Database: FishEnrichr library GO Molecular Function 2018
Set type: genes annotated to a Gene Ontology molecular function

Genes (10):
naa20 naa30 naa50 naa25 naa35 naa15b naa40 naa15a naa10 naa60
